Enterovirus B111 2C
Homo sapiens, Enrichr library Virus-Host PPI P-HIPSTer 2020

Set type: human proteins that interact, or are predicted to interact, with a virus or viral protein
Resource: http://phipster.org/

Genes (31):
ATM, BRCA1, CD55, CLPB, CXADR, FN1, GRB2, KATNAL2, MCM7, PAICS, PSMC1, PSMC2, PSMC4, PSMC6, RAD23B, SFN, SRC, STAT1, STAT3, TAP2, TERF1, TERF2, TK1, UBC, VCP,
YWHAB, YWHAE, YWHAG, YWHAH, YWHAQ, YWHAZ
